Organism: Drosophila melanogaster
Source: FlyEnrichr library GO Biological Process GeneRIF Predicted zscore
Set type: genes predicted for the term from their co-expression with genes already linked to it

Genes (59):
dom lin chif Chd1 Rox8 Nup153 mu2 Nup358 ago rig slpr gwl Cenp-C smg bin3 dco dup Rbf woc mus101 CycA Bap170 mbt msk Blm
hang raptor G9a polybromo del otu hop Girdin yem Top1 E(bx) CycE Tlk Mi-2 asp Set8 dx Pcl Sas-4 Polr2A Ranbp21 Capr Mgtor nej east
Tudor-SN CycD nito elg1 srl Sfmbt msl-1 mnb H

Gene set: methylation (GO:0032259)
